# hyperekplexia 1

Organism: Rattus norvegicus
Source: Alliance of Genome Resources disease annotations
Evidence codes: IEA electronic annotation

A hyperekplexia that has material basis in heterozygous, homozygous, or compound heterozygous mutation in the GLRA1 gene on chromosome 5q32.

Associated genes (1):
- Glra1 (glycine receptor, alpha 1): implicated via orthology, IEA based on GLRA1 (Hsa), Glra1 (Mmu)

Identifier: DOID:0060696
Synonyms: GLRA1-related condition; hereditary hyperekplexia 1; HKPX1
Parent terms: is a autosomal dominant disease; is a autosomal recessive disease; is a hyperekplexia
